Organism: Homo sapiens
Source: miEAA, GO Annotations indirect mature

microRNAs (11):
hsa-miR-1236-3p, hsa-miR-128-3p, hsa-miR-1302, hsa-miR-191-5p, hsa-miR-216a-3p, hsa-miR-3681-3p, hsa-miR-4298, hsa-miR-4648, hsa-miR-4735-5p, hsa-miR-4795-5p, hsa-miR-6733-3p

microRNA set: positive regulation of neuronal action potential (GO:1904457)
